GO term: U2-type post-mRNA release spliceosomal complex
Species: Arabidopsis thaliana
Database: Gene Ontology annotations
Description: A spliceosomal complex that is formed following the release of the spliced product from the post-spliceosomal complex and contains the excised intron and the U2, U5 and U6 snRNPs.
Identifier: GO:0071008
Synonyms: major post-mRNA release spliceosomal complex; U2/U5/U6 snRNP complex; U2/U5/U6 tri-snRNP complex
Parent terms: is a U2-type spliceosomal complex; is a post-mRNA release spliceosomal complex
Aspect: cellular component
Evidence codes: IBA biological aspect of ancestor

Genes annotated directly (2):
- STIPL1 (GC-rich sequence DNA-binding factor-like protein with Tuftelin interacting domain-containing protein): part of, IBA
- AT2G42330 (GC-rich sequence DNA-binding factor-like protein with Tuftelin interacting domain-containing protein): part of, IBA
